Organism: Drosophila melanogaster
Source: FlyEnrichr library GO Biological Process GeneRIF Predicted zscore
Set type: genes predicted for the term from their co-expression with genes already linked to it

Genes (54):
fz2, DCP2, tara, hh, Psi, brk, ptc, sd, bowl, Dg, N, jing, Dlish, Cep135, mirr, pod1, grh, pon, ec, Delta, Ser, 18w, fz, Ino80, Trl,
trn, Tollo, Lam, uif, Fas3, zip, CBP, CtBP, Inx2, Gli, Wnt5, ihog, nkd, en, ft, sinu, pzg, fj, Act5C, ci, Nrx-IV, ed, tsh, ds, tkv,
robo2, sdk, Inx3, hid

Gene set: regulation of locomotion (GO:0040012)
